Organism: Homo sapiens
Source: DISEASES (Jensen lab), knowledge channel; confidence from 1 to 5

Genes annotated directly (1):
- WASHC5 (WASH complex subunit 5): confidence 5, MedlinePlus

Term: hereditary spastic paraplegia 8
A hereditary spastic paraplegia that has material basis in mutation in the KIAA0196 gene on chromosome 8q24.
Identifier: DOID:0110823
Synonyms: autosomal dominant spastic paraplegia 8; autosomal dominant spastic paraplegia type 8; spastic paraplegia 8; spastic paraplegia type 8; SPG 8; SPG8
Parent terms: is a autosomal dominant disease; is a hereditary spastic paraplegia
